TAF7 (TATA-box binding protein associated factor 7) (part 1 of 2)
Homo sapiens, TFLink, small- and large-scale evidence

Targets (7194):
AAAS, AACS, AAGAB, AAMDC, AAR2, AARS1, AARS2, AARSD1, AASDH, AASDHPPT, AASS, ABCA3, ABCA7, ABCB6, ABCB7, ABCC10, ABCC12, ABCC5, ABCD1, ABCD3, ABCD4, ABCE1, ABCF1, ABHD11, ABHD12,
ABHD13, ABHD14A-ACY1, ABHD14B, ABHD16A, ABHD17B, ABHD18, ABHD3, ABHD5, ABI1, ABI2, ABITRAM, ABL1, ABLIM1, ABRAXAS2, ABT1, ABTB1, ACAA1, ACAA2, ACACA, ACACB, ACAD10, ACAD9, ACADM, ACADSB, ACAP2,
ACAT1, ACBD3, ACBD4, ACBD5, ACBD6, ACBD7, ACCS, ACER2, ACER3, ACIN1, ACKR2, ACO2, ACOT13, ACOT7, ACOT8, ACOX1, ACOX3, ACP1, ACP2, ACSF3, ACSL3, ACSM4, ACTA2, ACTB, ACTG1,
ACTL6A, ACTL6B, ACTN1, ACTN2, ACTN4, ACTR1A, ACTR1B, ACTR2, ACTR3, ACTR3B, ACTR3C, ACTR5, ACTR8, ACTRT3, ACVR1, ACVR2A, ACYP1, ACYP2, ADAM17, ADAM22, ADAM23, ADAM9, ADAMTS1, ADAMTS14, ADAMTS20,
ADAMTS4, ADAMTSL3, ADAP2, ADAR, ADARB1, ADAT1, ADAT2, ADAT3, ADCYAP1, ADD2, ADGRB3, ADGRE2, ADGRF3, ADGRG3, ADGRL2, ADGRL3, ADGRV1, ADH5, ADHFE1, ADI1, ADIRF, ADK, ADM, ADNP, ADO,
ADPGK, ADPRM, ADPRS, ADRA2A, ADRM1, ADSL, AEBP2, AEN, AFDN, AFF1, AFF4, AFG2A, AFG2B, AFG3L2, AFMID, AFTPH, AGA, AGBL3, AGBL5, AGFG1, AGFG2, AGK, AGL, AGMAT, AGO2,
AGO3, AGO4, AGPAT4, AGPAT5, AGPS, AGRN, AHCTF1, AHCY, AHCYL1, AHDC1, AHI1, AHNAK2, AHR, AHSA1, AIDA, AIF1L, AIFM1, AIG1, AIMP1, AIMP2, AIP, AIRIM, AJUBA, AK3, AK6,
AKAP1, AKAP10, AKAP12, AKAP13, AKAP3, AKAP7, AKAP8, AKAP8L, AKAP9, AKIRIN1, AKIRIN2, AKR1A1, AKR1B1, AKR1D1, AKR7A2, AKT2, ALDH16A1, ALDH1A2, ALDH1L2, ALDH2, ALDH3A1, ALDH4A1, ALDH6A1, ALDH7A1, ALDH9A1,
ALDOC, ALG1, ALG10, ALG11, ALG2, ALG3, ALG5, ALG8, ALKBH1, ALKBH2, ALKBH3, ALKBH5, ALKBH6, ALKBH7, ALKBH8, ALOXE3, ALYREF, AMACR, AMBRA1, AMD1, AMDHD2, AMIGO3, AMMECR1, AMOTL2, AMPD3,
ANAPC1, ANAPC10, ANAPC15, ANAPC16, ANAPC2, ANAPC5, ANAPC7, ANG, ANGEL2, ANK3, ANKAR, ANKFY1, ANKHD1, ANKHD1-EIF4EBP3, ANKIB1, ANKLE2, ANKMY2, ANKRD10, ANKRD11, ANKRD13A, ANKRD13C, ANKRD13C-DT, ANKRD13D, ANKRD17, ANKRD23,
ANKRD28, ANKRD31, ANKRD33, ANKRD34A, ANKRD36, ANKRD39, ANKRD40, ANKRD42, ANKRD45, ANKRD49, ANKRD50, ANKRD52, ANKRD54, ANKRD60, ANKS1A, ANKUB1, ANKZF1, ANLN, ANO10, ANO6, ANP32A, ANP32B, ANP32E, ANTKMT, ANTXRL,
ANXA1, ANXA11, ANXA2R, ANXA4, ANXA5, AOPEP, AP1AR, AP1G1, AP1S1, AP2A1, AP2S1, AP3B1, AP3B2, AP3M1, AP3S1, AP3S2, AP4E1, AP4M1, AP4S1, AP5M1, AP5S1, AP5Z1, APAF1, APBA2, APBA3,
APBB1, APBB2, APBB3, APELA, APEX1, API5, APIP, APLP2, APMAP, APOB, APOBEC3C, APOBEC3D, APOBR, APOE, APOLD1, APOM, APOO, APOOL, APP, APPBP2, APPL2, APTX, AQR, ARAF, ARCN1,
ARF1, ARF3, ARF4, ARF6, ARFGAP1, ARFGAP2, ARFGEF1, ARFGEF2, ARFIP2, ARGLU1, ARHGAP1, ARHGAP12, ARHGAP19, ARHGAP21, ARHGAP24, ARHGAP26, ARHGAP29, ARHGAP42, ARHGAP44, ARHGDIA, ARHGEF11, ARHGEF12, ARHGEF37, ARID1A, ARID1B,
ARID2, ARID3B, ARID4A, ARID4B, ARID5A, ARIH1, ARIH2, ARK2N, ARL1, ARL13B, ARL14EP, ARL15, ARL2, ARL2-SNX15, ARL3, ARL4A, ARL4C, ARL4D, ARL5A, ARL5B, ARL6IP1, ARL6IP4, ARL6IP6, ARL8B, ARMC1,
ARMC5, ARMC7, ARMC8, ARMCX4, ARMCX5, ARMH3, ARMH4, ARNT2, ARPC1A, ARPC2, ARPC3, ARPC4, ARPC4-TTLL3, ARPC5, ARPC5L, ARPIN, ARPIN-AP3S2, ARPP19, ARRB1, ARRDC3, ARSD, ARSG, ARSK, ART5, ARVCF,
ASAH1, ASAH2B, ASAP1, ASAP3, ASB1, ASB3, ASB6, ASCC1, ASCC3, ASF1A, ASF1B, ASH1L, ASH2L, ASIC3, ASL, ASMTL, ASNS, ASPH, ASXL1, ASXL2, ATAD2, ATAD2B, ATAD3A, ATAD3B, ATE1,
ATF1, ATF2, ATF3, ATF4, ATF5, ATF6, ATF6B, ATF7, ATF7-NPFF, ATF7IP, ATF7IP2, ATG10, ATG12, ATG13, ATG14, ATG16L1, ATG16L2, ATG3, ATG4A, ATG4B, ATG4C, ATG4D, ATG5, ATG9A, ATL1,
ATL2, ATM, ATMIN, ATN1, ATOH1, ATOX1, ATP10D, ATP11A, ATP11B, ATP13A1, ATP13A4, ATP1B1, ATP1B3, ATP23, ATP2A2, ATP2B1, ATP5F1B, ATP5F1D, ATP5F1E, ATP5IF1, ATP5MC1, ATP5MC2, ATP5MC3, ATP5ME, ATP5MF,
ATP5MF-PTCD1, ATP5PB, ATP5PD, ATP5PO, ATP6AP1L, ATP6V0C, ATP6V0D1, ATP6V1A, ATP6V1B2, ATP6V1D, ATP6V1E1, ATP6V1F, ATP6V1G1, ATP6V1G2-DDX39B, ATP7B, ATP8A1, ATP9B, ATPSCKMT, ATR, ATRIP, ATRNL1, ATRX, ATXN10, ATXN1L, ATXN2,
ATXN2L, ATXN7, ATXN7L1, ATXN7L2, ATXN7L3, ATXN7L3B, AUH, AUNIP, AUP1, AURKA, AURKAIP1, AURKB, AUTS2, AVL9, AVPI1, AXDND1, AXIN1, AXL, AZI2, AZIN1, B2M, B3GALNT2, B3GALT4, B3GALT6, B3GLCT,
B3GNT2, B4GALT3, B4GALT4, B4GALT7, B9D1, B9D2, BAAT, BABAM1, BACH1, BAD, BAG3, BAG4, BAG6, BAHCC1, BAIAP2, BAIAP3, BAMBI, BANF1, BAP18, BARHL1, BASP1, BAZ1A, BAZ1B, BAZ2B, BBLN,
BBOF1, BBS1, BBS10, BBS4, BBS7, BBS9, BBX, BCAM, BCAP29, BCAP31, BCAR3, BCAS2, BCAT2, BCCIP, BCDIN3D, BCKDHA, BCKDHB, BCKDK, BCL10, BCL11B, BCL2L1, BCL2L11, BCL2L13, BCL2L2, BCL6,
BCL7B, BCL7C, BCL9, BCL9L, BCLAF1, BCOR, BCORL1, BDP1, BECN1, BEND3, BEST1, BEX1, BEX2, BEX3, BEX4, BFAR, BFSP1, BHLHE40, BICD1, BICD2, BICRA, BICRAL, BIRC2, BIRC6, BIVM,
BIVM-ERCC5, BKGD, BLCAP, BLM, BLMH, BLOC1S1, BLOC1S2, BLOC1S3, BLOC1S6, BLTP2, BLTP3A, BLTP3B, BMAL2, BMP2K, BMPR1A, BMPR2, BMS1, BNIP2, BOD1L1, BOLA1, BOLA3, BOP1, BORCS5, BORCS6, BORCS7,
BORCS7-ASMT, BORCS8, BPGM, BPHL, BPTF, BRAF, BRAP, BRCA1, BRCA2, BRCC3, BRD1, BRD10, BRD2, BRD3, BRD7, BRD8, BRF2, BRINP1, BRIP1, BRIX1, BRK1, BRMS1, BRMS1L, BROX, BRPF1,
BRPF3, BRSK1, BRWD1, BRWD3, BSCL2, BSDC1, BSG, BST2, BTAF1, BTBD1, BTBD10, BTBD19, BTBD3, BTF3, BTF3L4, BTG1, BTG2, BTG3, BTK, BUB1, BUD13, BUD23, BUD31, BYSL, BZW2,
C10orf71, C11orf24, C11orf65, C11orf68, C11orf71, C11orf98, C12orf43, C12orf57, C12orf60, C14orf119, C14orf132, C14orf93, C15orf40, C16orf46, C16orf95, C17orf75, C18orf21, C18orf32, C18orf54, C19orf25, C19orf38, C19orf44, C19orf48P, C19orf53, C19orf81,
C1D, C1GALT1, C1orf174, C1orf232, C1orf35, C1orf53, C1orf74, C1orf94, C1RL, C2, C21orf58, C21orf91, C22orf46P, C2CD2L, C2CD3, C2CD5, C2orf42, C2orf68, C2orf69, C2orf76, C2orf81, C2orf92, C3orf38, C3orf52, C3orf86P,
C4orf33, C4orf36, C4orf46, C5orf15, C5orf34, C6orf120, C6orf132, C6orf47, C6orf62, C6orf89, C8orf33, C8orf44, C8orf58, C8orf76, C8orf82, C9, C9orf72, C9orf85, CA11, CA13, CA8, CAAP1, CAB39, CAB39L, CABLES1,
CABLES2, CABYR, CACFD1, CACHD1, CACNA2D2, CACTIN, CACUL1, CACYBP, CAD, CADM1, CADM2, CAGE1, CALB2, CALCOCO1, CALD1, CALM1, CALM2, CALM3, CALR, CALU, CAMK2D, CAMK2N1, CAMKMT, CAMLG, CAMTA1,
CAND1, CANT1, CANX, CAP1, CAPG, CAPN14, CAPN15, CAPN5, CAPNS1, CAPRIN1, CAPRIN2, CAPS2, CAPZA1, CAPZA2, CAPZB, CARD19, CARD8, CARHSP1, CARM1, CARNMT1, CARS1, CARS2, CASC3, CASKIN2, CASP2,
CASP3, CASP8, CASP9, CATSPERD, CATSPERE, CBFA2T2, CBFA2T3, CBFB, CBL, CBLL1, CBLN3, CBR4, CBX2, CBX3, CBX4, CBX5, CBX6, CBX8, CC2D2A, CCAR1, CCAR2, CCDC106, CCDC107, CCDC112, CCDC116,
CCDC117, CCDC12, CCDC121, CCDC124, CCDC125, CCDC126, CCDC13, CCDC134, CCDC137, CCDC138, CCDC14, CCDC144NL, CCDC148, CCDC15, CCDC150, CCDC152, CCDC157, CCDC169, CCDC174, CCDC183, CCDC186, CCDC24, CCDC25, CCDC42, CCDC43,
CCDC47, CCDC57, CCDC59, CCDC6, CCDC66, CCDC69, CCDC7, CCDC71, CCDC71L, CCDC77, CCDC8, CCDC80, CCDC82, CCDC83, CCDC85B, CCDC87, CCDC88A, CCDC9, CCDC90B, CCDC97, CCDC9B, CCHCR1, CCL27, CCM2, CCN1,
CCN2, CCNA2, CCNB1, CCNB1IP1, CCNB2, CCNC, CCND1, CCND2, CCND3, CCNE1, CCNF, CCNG1, CCNG2, CCNH, CCNI, CCNJ, CCNK, CCNL1, CCNL2, CCNT1, CCNT2, CCNYL1, CCPG1, CCRL2, CCS,
CCSER2, CCT2, CCT3, CCT4, CCT5, CCT6A, CCT6B, CCT7, CCT8, CD164, CD22, CD2AP, CD2BP2, CD320, CD46, CD55, CD58, CD68, CD69, CD80, CD99L2, CDAN1, CDC123, CDC20, CDC23,
CDC25C, CDC26, CDC37, CDC37L1, CDC42, CDC42BPA, CDC42EP4, CDC42SE1, CDC45, CDC6, CDC7, CDC73, CDCA2, CDCA4, CDCA5, CDCA8, CDH1, CDH24, CDHR2, CDHR3, CDIN1, CDIP1, CDK1, CDK10, CDK11A,
CDK11B, CDK12, CDK13, CDK16, CDK2, CDK2AP1, CDK4, CDK5RAP1, CDK5RAP2, CDK6, CDK8, CDK9, CDKAL1, CDKL3, CDKN1C, CDKN2AIP, CDKN2C, CDKN2D, CDKN3, CDNF, CDO1, CDR2, CDR2L, CDS2, CDT1,
CDV3, CDYL, CEBPA, CEBPZ, CEBPZOS, CELF1, CELF4, CELSR3, CEMIP, CEMIP2, CEMP1, CENATAC, CENPB, CENPBD1P, CENPC, CENPF, CENPH, CENPI, CENPK, CENPL, CENPM, CENPO, CENPP, CENPQ, CENPS,
CENPT, CENPU, CENPW, CEP120, CEP131, CEP15, CEP170, CEP192, CEP20, CEP250, CEP350, CEP43, CEP44, CEP55, CEP57, CEP57L1, CEP68, CEP70, CEP76, CEP78, CEP85L, CEP89, CEP95, CEPT1, CERS6,
CERT1, CES2, CETN3, CFAP119, CFAP184, CFAP20, CFAP210, CFAP298, CFAP298-TCP10L, CFAP410, CFAP418, CFAP57, CFAP68, CFAP96, CFAP97D1, CFDP1, CFH, CFL1, CFL2, CGGBP1, CGN, CHAC2, CHAF1A, CHAF1B, CHAMP1,
CHAT, CHCHD1, CHCHD10, CHCHD2, CHCHD5, CHCHD7, CHD1, CHD1L, CHD2, CHD4, CHD7, CHD8, CHD9, CHDH, CHEK1, CHEK2, CHERP, CHGB, CHI3L2, CHID1, CHKA, CHLSN, CHM, CHML, CHMP1B,
CHMP2B, CHMP3, CHMP4A, CHMP4C, CHMP6, CHMP7, CHN1, CHORDC1, CHP1, CHPF, CHPF2, CHRD, CHRNA5, CHRNA7, CHRNB2, CHST2, CHST4, CHST6, CHST8, CHTF8, CHTOP, CHUK, CHURC1, CHURC1-FNTB, CIAO2A,
CIAO2B, CIAO3, CIAPIN1, CIART, CIB1, CIP2A, CIPC, CIRBP, CISD2, CISH, CITED2, CITED4, CIZ1, CKAP2, CKB, CKLF, CKLF-CMTM1, CKS1B, CKS2, CLASP1, CLASP2, CLCC1, CLCN2, CLCN3, CLCN6,
CLCN7, CLDN1, CLDN12, CLDN16, CLDN3, CLDN6, CLDN7, CLHC1, CLIC1, CLIC4, CLIP1, CLK1, CLK3, CLN3, CLN6, CLN8, CLNS1A, CLP1, CLPB, CLPX, CLSPN, CLSTN1, CLTA, CLTB, CLTC,
CLTCL1, CLU, CLYBL, CMC1, CMC4, CMIP, CMSS1, CMTM3, CMTM4, CMTR1, CMTR2, CNBD2, CNBP, CNDP2, CNIH1, CNIH3, CNKSR3, CNN2, CNN3, CNNM2, CNOT1, CNOT11, CNOT12, CNOT2, CNOT3,
CNOT4, CNOT6, CNOT9, CNP, CNPPD1, CNPY2, CNPY3, CNPY4, CNTD1, CNTLN, CNTNAP2, CNTRL, COA1, COA3, COA4, COA5, COA6, COA7, COG1, COG2, COG4, COG5, COG8, COIL, COL4A1,
COLGALT1, COMMD1, COMMD10, COMMD2, COMMD4, COMMD9, COMT, COMTD1, COP1, COPA, COPB1, COPB2, COPE, COPG1, COPG2, COPS2, COPS3, COPS4, COPS5, COPS6, COPS7A, COPS8, COPZ1, COQ10A, COQ3,
COQ4, COQ5, COQ8A, COQ9, CORO1C, CORO6, CORO7, COX10, COX11, COX14, COX16, COX19, COX20, COX5A, COX5B, COX6A1, COX7A2, COX7B, COX7C, COX8A, COXFA4, COXFA4L3, CPAP, CPD, CPE,
CPEB2, CPEB3, CPEB4, CPED1, CPLANE2, CPNE1, CPNE3, CPNE7, CPOX, CPS1, CPSF1, CPSF2, CPSF4, CPSF6, CPSF7, CPT1C, CPT2, CPXM2, CRABP2, CRACD, CRADD, CRAMP1, CRAT, CRBN, CREB1,
CREB3, CREB3L4, CREBBP, CREBZF, CREG1, CRELD1, CREM, CRHR1, CRIM1, CRIPTO, CRISPLD1, CRK, CRKL, CRLF3, CRLS1, CROT, CRTC1, CRTC2, CRY1, CRY2, CRYBG1, CRYBG2, CRYL1, CRYZ, CRYZL1,
CS, CSDE1, CSE1L, CSKMT, CSMD2, CSNK1A1, CSNK1E, CSNK1G2, CSNK1G3, CSNK2A1, CSNK2A2, CSNK2B, CSPP1, CSRNP1, CSRNP2, CSRP2, CSTB, CSTF1, CSTF2, CSTF2T, CSTF3, CTBP2, CTCFL, CTDNEP1, CTDP1,
CTDSP1, CTDSP2, CTDSPL, CTDSPL2, CTF1, CTH, CTIF, CTNNAL1, CTNNB1, CTNNBIP1, CTNNBL1, CTNND1, CTNS, CTPS2, CTR9, CTSA, CTSC, CTSS, CTSV, CTTN, CTTNBP2NL, CTU1, CTU2, CTXN2, CUEDC2,
CUL2, CUL3, CUL4A, CUL7, CUL9, CUX1, CWC15, CWC22, CWC25, CWC27, CWF19L1, CWF19L2, CXADR, CXCL2, CXCL3, CXorf38, CYB561, CYB561A3, CYB5B, CYB5R3, CYB5R4, CYB5R5, CYBRD1, CYC1, CYCS,
CYP11A1, CYP20A1, CYP3A5, CYP4V2, CYP51A1, CYREN, CYRIB, CYSTM1, CYTH1, CYYR1, CZIB, D2HGDH, DAGLB, DALRD3, DAND5, DAP, DAP3, DARS1, DARS2, DAXX, DAZAP2, DBF4, DBI, DBN1, DBNDD2,
DBP, DBR1, DBT, DCAF13, DCAF15, DCAF16, DCAF17, DCAF4, DCAF6, DCAF7, DCAF8, DCAKD, DCBLD2, DCLRE1A, DCP1A, DCP2, DCPH1, DCPS, DCTN4, DCTN5, DCTN6, DCTPP1, DCUN1D3, DCUN1D5, DDAH1,
DDB2, DDHD1, DDHD2, DDI2, DDIAS, DDIT3, DDIT4, DDOST, DDR1, DDX1, DDX10, DDX17, DDX18, DDX19A, DDX19B, DDX21, DDX23, DDX27, DDX28, DDX31, DDX39A, DDX39B, DDX3X, DDX41, DDX42,
DDX46, DDX47, DDX49, DDX5, DDX50, DDX51, DDX52, DDX54, DDX55, DDX56, DDX59, DDX6, DDX60L, DECR1, DECR2, DEDD2, DEK, DELE1, DENND10, DENND1A, DENND2B, DENND4C, DENND6A, DENND6B, DENR,
DEPDC1, DEPDC1B, DEPDC5, DEPP1, DERA, DERL2, DERPC, DESI1, DESI2, DET1, DFFA, DGAT1, DGCR8, DGKA, DGKE, DGLUCY, DGUOK, DHCR24, DHDDS, DHFR, DHFR2, DHPS, DHRS1, DHRS12, DHRS13,
DHRS3, DHRS7, DHRSX, DHTKD1, DHX15, DHX29, DHX30, DHX33, DHX35, DHX36, DHX38, DHX40, DHX8, DHX9, DIABLO, DIAPH1, DIAPH3, DICER1, DIDO1, DIMT1, DIP2A, DIP2B, DIPK1A, DIPK2A, DIS3,
DIS3L2, DISP3, DIXDC1, DKKL1, DLAT, DLG2, DLG4, DLGAP1, DLGAP4, DLGAP5, DLL1, DLL4, DLST, DLX1, DMAC2, DMAC2L, DMAP1, DMC1, DMGDH, DMTF1, DMWD, DNA2, DNAAF10, DNAAF19, DNAAF5,
DNAAF6, DNAH14, DNAI4, DNAI7, DNAJA1, DNAJA2, DNAJA3, DNAJB1, DNAJB11, DNAJB12, DNAJB14, DNAJB4, DNAJB9, DNAJC1, DNAJC10, DNAJC11, DNAJC13, DNAJC16, DNAJC17, DNAJC18, DNAJC19, DNAJC2, DNAJC24, DNAJC25, DNAJC25-GNG10,
DNAJC27, DNAJC3, DNAJC30, DNAJC7, DNAJC8, DNASE2, DNLZ, DNM1, DNMBP, DNMT1, DNMT3A, DNMT3B, DNPH1, DNTTIP2, DOCK4, DOCK7, DOCK8, DOHH, DOK6, DOLK, DOLPP1, DOP1A, DOP1B, DOT1L, DPH3,
DPH5, DPH6, DPH7, DPM1, DPM3, DPP3, DPP8, DPP9, DPPA4, DPY19L3, DPY19L4, DPY30, DPYSL2, DR1, DRAM1, DRAM2, DRAP1, DRAXIN, DRC10, DRC8, DRC9, DRD1, DRG1, DRG2, DSC2,
DSCC1, DSCR4, DSCR8, DSE, DSG2, DSN1, DST, DSTN, DSTYK, DTHD1, DTL, DTNB, DTWD1, DTWD2, DTYMK, DUS1L, DUS2, DUS3L, DUS4L, DUSP1, DUSP10, DUSP12, DUSP15, DUSP16, DUSP19,
DUSP2, DUSP23, DUSP3, DUSP4, DUSP5, DUT, DVL1, DVL2, DXO, DYDC1, DYNC1H1, DYNC1LI1, DYNC1LI2, DYNC2I2, DYNLL1, DYNLL2, DYNLRB2, DYNLT2, DYNLT2B, DYNLT4, DYRK1A, DYRK3, DZIP1, DZIP3, E2F1,
E2F3, E2F5, E2F6, E2F7, E4F1, EAF1, EAF2, EAPP, EARS2, EBP, EBPL, ECD, ECE1, ECE2, ECH1, ECHDC1, ECI1, ECI2, ECSIT, ECT2, EDC4, EDEM1, EDEM3, EDF1, EDIL3,
EDRF1, EEA1, EED, EEF1A1, EEF1AKMT2, EEF1AKMT3, EEF1AKMT4, EEF1AKMT4-ECE2, EEF1B2, EEF1D, EEF1E1, EEF1E1-BLOC1S5, EEF1G, EEF2, EEF2K, EEFSEC, EEIG1, EEPD1, EFCAB11, EFCAB7, EFHB, EFNA3, EFNB1, EFNB2, EFTUD2,
EGLN2, EGLN3, EGR1, EGR3, EHBP1L1, EHD1, EHD3, EHD4, EHMT1, EHMT2, EI24, EID1, EIF1, EIF1AD, EIF1AX, EIF1AY, EIF1B, EIF2A, EIF2AK1, EIF2AK3, EIF2B1, EIF2B3, EIF2B4, EIF2B5, EIF2D,
EIF2S1, EIF2S2, EIF2S3, EIF3A, EIF3B, EIF3D, EIF3E, EIF3G, EIF3H, EIF3J, EIF3L, EIF3M, EIF4A1, EIF4A2, EIF4A3, EIF4B, EIF4E, EIF4E2, EIF4EBP2, EIF4G1, EIF4G2, EIF4G3, EIF4H, EIF5, EIF5A,
EIF5B, EIF6, EIPR1, ELAC1, ELAC2, ELAVL1, ELAVL3, ELF1, ELF2, ELF3, ELF4, ELK4, ELL2, ELMOD3, ELOA, ELOB, ELOC, ELOF1, ELOVL1, ELOVL4, ELOVL7, ELP1, ELP2, ELP3, ELP4,
ELP5, ELP6, EMC1, EMC10, EMC2, EMC3, EMC4, EMC6, EMC7, EMC8, EMC9, EMD, EME1, EME2, EMG1, EMSY, ENAH, ENAM, ENC1, ENDOD1, ENDOU, ENGASE, ENO1, ENO3, ENOPH1,
ENOSF1, ENOX2, ENPP3, ENSA, ENTPD4, ENTR1, EOGT, EP300, EP400, EP400P1, EPB41, EPB41L2, EPB41L4B, EPB41L5, EPC1, EPC2, EPCAM, EPHA10, EPHA2, EPHA4, EPHA7, EPHB2, EPHB3, EPHB4, EPHX2,
EPHX3, EPM2AIP1, EPOR, EPPK1, EPRS1, EPS15, EPS8, ERAL1, ERAP1, ERBB2, ERBB3, ERBIN, ERC1, ERC2, ERCC1, ERCC3, ERCC4, ERCC6L, ERCC6L2, ERF, ERGIC2, ERGIC3, ERH, ERI2, ERLEC1,
ERLIN2, ERMAP, ERMARD, ERO1B, ERP29, ERRFI1, ERV3-1, ERVK3-1, ESCO1, ESD, ESF1, ESRP1, ESRRA, ESYT1, ETAA1, ETF1, ETFA, ETFB, ETFRF1, ETHE1, ETNK1, ETS2, ETV1, ETV2, ETV3,
ETV5, ETV6, EVL, EWSR1, EXD1, EXD2, EXD3, EXO1, EXO5, EXOC1L, EXOC2, EXOC3, EXOC4, EXOC5, EXOC6, EXOC6B, EXOC7, EXOC8, EXOG, EXOSC1, EXOSC10, EXOSC2, EXOSC3, EXOSC4, EXOSC5,
EXOSC6, EXOSC7, EXOSC8, EXOSC9, EXT1, EZH1, EZH2, EZR, F11R, F2RL1, F2RL3, FAABTP, FAAH, FAAP100, FADS2, FAF1, FAF2, FAHD1, FAHD2A, FAIM, FAM114A1, FAM114A2, FAM117A, FAM117B, FAM120A,
FAM124B, FAM131C, FAM133A, FAM133B, FAM135A, FAM13A, FAM149B1, FAM161B, FAM162A, FAM168B, FAM171A2, FAM171B, FAM174B, FAM174C, FAM187A, FAM193A, FAM204A, FAM20A, FAM20B, FAM216A, FAM219B, FAM222A, FAM222B, FAM227B, FAM228B,
FAM32A, FAM3A, FAM3C, FAM43A, FAM53C, FAM76A, FAM76B, FAM78A, FAM81A, FAM89B, FAM91A1, FANCA, FANCC, FANCD2, FANCG, FANCL, FANCM, FARP2, FARS2, FARSA, FASN, FASTK, FASTKD2, FASTKD4, FASTKD5,
FAT1, FAU, FBF1, FBN2, FBXL12, FBXL13, FBXL14, FBXL17, FBXL18, FBXL19, FBXL4, FBXL5, FBXL7, FBXO11, FBXO21, FBXO22, FBXO24, FBXO25, FBXO28, FBXO30, FBXO31, FBXO33, FBXO34, FBXO36, FBXO38,
FBXO4, FBXO42, FBXO45, FBXO46, FBXO48, FBXO5, FBXO8, FBXW11, FBXW2, FBXW7, FBXW9, FCGR2A, FCGRT, FCRL6, FDFT1, FDPS, FDX1, FDXACB1, FDXR, FEM1A, FEM1B, FEM1C, FEN1, FER, FERMT3,
FERRY3, FGD4, FGD6, FGF11, FGF19, FGF2, FGFR1OP2, FGFR2, FGFR3, FHDC1, FHIP2B, FHL2, FHOD1, FIBP, FIGN, FIP1L1, FIRRM, FIS1, FIZ1, FKBP1B, FKBP2, FKBP3, FKBP4, FKBP5, FKBP7,
FKBP8, FKRP, FKSG62, FLAD1, FLCN, FLNA, FLNB, FLNC, FLOT1, FLOT2, FLT3LG, FMC1, FMNL2, FMR1, FN3K, FNBP1, FNBP1L, FNBP4, FNDC3A, FNDC3B, FNDC4, FNIP1, FNIP2, FNTA, FOLR3,
FOS, FOSB, FOSL1, FOSL2, FOXA3, FOXD3, FOXH1, FOXI3, FOXJ3, FOXK2, FOXM1, FOXN2, FOXN3, FOXO1, FOXO3, FOXP1, FOXRED1, FOXRED2, FPGS, FRA10AC1, FRAS1, FRAT1, FRAT2, FREM2, FRG1,
FRMD5, FRMD6, FRMD8, FRRS1, FRS2, FRS3, FSAF1, FSCN1, FSIP1, FSIP2, FSTL1, FSTL3, FTH1, FTL, FTSJ3, FUBP1, FUCA1, FUCA2, FUS, FUT8, FUT9, FXN, FXR1, FYRD1, FYTTD1,
FZD1, FZD2, FZD3, FZD4, FZD5, FZD7, FZD8, G0S2, G2E3, G3BP1, G3BP2, G6PC3, G6PD, GAB1, GABARAPL1, GABBR1, GABPB1, GABPB2, GABRB3, GABRQ, GADD45A, GADD45B, GADD45G, GADD45GIP1, GAK,
GALK2, GALNS, GALNT10, GALNT17, GALNT18, GALNT7, GALR2, GAN, GANAB, GANC, GAPDH, GAPVD1, GAR1, GAREM1, GARIN1B, GARIN5A, GARRE1, GARS1, GART, GAS1, GAS2, GAS2L1, GATAD1, GATAD2A, GATAD2B,
GATB, GATC, GATD1, GATM, GBA1, GBF1, GCAT, GCC1, GCC2, GCFC2, GCKR, GCLC, GCLM, GCN1, GDF15, GDF5, GDI2, GDPGP1, GEM, GEMIN5, GEMIN6, GEMIN7, GEMIN8, GEN1, GET1,
GET3, GET4, GFER, GFI1B, GFM2, GFOD2, GFPT1, GGA1, GGA2, GGA3, GGCT, GGCX, GGNBP2, GGPS1, GHITM, GID8, GIN1, GINS1, GINS3, GINS4, GIPC2, GIPR, GIT1, GJA1, GK,
GK5, GLA, GLB1L, GLCCI1, GLCE, GLDC, GLE1, GLG1, GLI1, GLI3, GLMN, GLO1, GLOD4, GLRA1, GLRX2, GLRX3, GLS, GLT8D1, GLUL, GLYCTK, GLYR1, GMCL1, GMEB1, GMEB2, GMFB,
GMNN, GMPPA, GMPPB, GMPS, GNA13, GNAI2, GNAI3, GNAL, GNAQ, GNAS, GNAT2, GNAZ, GNB1L, GNG5, GNGT1, GNL1, GNL2, GNL3, GNL3L, GNPAT, GNPTAB, GNPTG, GOLGA2, GOLGA3, GOLGA4,
GOLGA7B, GOLGA8B, GOLGB1, GOLIM4, GOLPH3, GOLT1B, GON7, GORAB, GORASP2, GOSR1, GOSR2, GOT1, GOT2, GPAM, GPANK1, GPATCH2, GPATCH3, GPATCH4, GPATCH8, GPBP1, GPBP1L1, GPC4, GPCPD1, GPHRA, GPHRB,
GPKOW, GPM6B, GPN1, GPN3, GPR107, GPR137C, GPR146, GPR155, GPR158, GPR176, GPR19, GPR21, GPR63, GPR68, GPRASP3, GPRIN1, GPS2, GPSM3, GPT2, GPX4, GRB14, GRB2, GRHL2, GRHPR, GRIPAP1,
GRK4, GRM2, GRN, GRPEL2, GRSF1, GRWD1, GSDMA, GSE1, GSK3A, GSK3B, GSR, GSS, GSTCD, GSTK1, GSTM4, GSTO2, GSTP1, GTF2A1, GTF2A2, GTF2B, GTF2E1, GTF2F2, GTF2H1, GTF2H3, GTF2H4,
GTF2H5, GTF2I, GTF3C2, GTF3C3, GTF3C4, GTF3C5, GTF3C6, GTPBP1, GTPBP10, GTPBP2, GTPBP3, GTPBP6, GTPBP8, GTSF1, GUCD1, GUF1, GUK1, GULP1, GUSB, GYS1, GZF1, H1-0, H1-1, H1-10, H1-2,
H1-3, H1-4, H1-5, H2AC1, H2AC11, H2AC12, H2AC14, H2AC18, H2AC20, H2AC21, H2AC25, H2AC4, H2AC6, H2AC7, H2AJ, H2AX, H2AZ1, H2AZ2, H2BC1, H2BC11, H2BC12, H2BC13, H2BC14, H2BC15, H2BC17,
H2BC18, H2BC21, H2BC26, H2BC4, H2BC5, H2BC9, H3-3A, H3C1, H4C1, H6PD, HAAO, HACD1, HACD2, HACE1, HACL1, HADH, HADHA, HADHB, HAGH, HAP1, HAPLN1, HAPSTR1, HARS2, HASPIN, HAUS2,
HAUS4, HAUS5, HAUS7, HAUS8, HAVCR2, HBD, HBE1, HBEGF, HBG2, HBP1, HBS1L, HCFC1, HCFC1R1, HCLS1, HDAC1, HDAC4, HDAC5, HDAC6, HDAC9, HDDC2, HDGF, HDGFL3, HDHD2, HDLBP, HEATR1,
HEATR5A, HECTD1, HECTD2, HECTD3, HECTD4, HELB, HELLS, HELQ, HELZ, HEMK1, HEMK2, HERC1, HERC3, HERPUD1, HES1, HES4, HES7, HESX1, HEXB, HEXD, HEXIM1, HEXIM2, HFM1, HGH1, HIBADH,
HID1, HIF1A, HIGD2A, HIGD2B, HIKESHI, HILPDA, HINT3, HIP1, HIPK1, HIRA, HIRIP3, HIVEP1, HJURP, HJV, HK2, HLA-A, HLA-DMA, HLCS, HLTF, HM13, HMBOX1, HMBS, HMCES, HMCN1, HMCN2,
HMG20A, HMG20B, HMGA1, HMGB1, HMGB2, HMGCL, HMGCS1, HMGN1, HMGN2, HMGN3, HMGN4, HMGXB3, HMGXB4, HMMR, HMOX2, HMX3, HNRNPA0, HNRNPA1, HNRNPA2B1, HNRNPA3, HNRNPAB, HNRNPC, HNRNPD, HNRNPDL, HNRNPF,
HNRNPH1, HNRNPH2, HNRNPH3, HNRNPK, HNRNPL, HNRNPLL, HNRNPM, HNRNPR, HNRNPU, HNRNPUL1, HNRNPUL2, HNRNPUL2-BSCL2, HOMER1, HOOK1, HOOK3, HOXB2, HP1BP3, HPDL, HPF1, HPRT1, HPS4, HPS5, HPS6, HRC, HROB,
HS1BP3, HS2ST1, HS3ST3B1, HSCB, HSD11B1L, HSD17B11, HSD17B12, HSD17B6, HSDL2, HSF1, HSF2BP, HSP90AA1, HSP90AB1, HSP90B1, HSPA13, HSPA14, HSPA1A, HSPA1B, HSPA1L, HSPA2, HSPA4, HSPA4L, HSPA5, HSPA8, HSPA9,
HSPB1, HSPBAP1, HSPD1, HSPE1, HSPE1-MOB4, HSPG2, HSPH1, HTATIP2, HTATSF1, HTR5A, HTR7, HTRA2, HTT, HUS1, HUWE1, HYAL3, HYCC1, HYCC2, HYLS1, HYOU1, IARS1, IBA57, IBTK, ICAM1, ICE1,
ICE2, ID1, ID2, ID3, ID4, IDE, IDH1, IDH2, IDH3B, IDH3G, IDI1, IDNK, IDS, IDUA, IER2, IER3, IER5, IER5L, IFI27L1, IFIH1, IFIT3, IFITM3, IFNAR1, IFRD1, IFT122,
IFT38, IFT52, IFT54, IFT56, IFT70B, IFT74, IFT80, IGBP1, IGDCC4, IGF1R, IGF2BP1, IGF2BP2, IGF2BP3, IGF2R, IGFBP5, IGFL4, IGFLR1, IGHE, IGHMBP2, IGLV2-33, IGLV3-22, IK, IKBIP, IKZF3, IKZF4,
IKZF5, IL17D, IL17RB, IL1R1, IL23A, IL23R, IL27RA, IL4I1, IL5, IL5RA, IL6ST, ILF2, ILF3, ILK, IMMP1L, IMMT, IMP4, IMPA1, IMPA2, IMPACT, IMPDH2, INAFM1, INAVA, ING1, ING2,
ING3, ING4, ING5, INHBE, INKA1, INKA2, INO80, INO80B, INO80B-WBP1, INO80C, INO80D, INO80E, INPP5A, INPP5F, INSIG1, INSR, INTS1, INTS12, INTS13, INTS14, INTS15, INTS2, INTS3, INTS4, INTS5,
INTS6, INTS6L, INTS7, INTS9, INVS, IP6K1, IP6K2, IPO11, IPO13, IPO4, IPO7, IPO8, IPO9, IPPK, IQCB1, IQCC, IQCH, IQCN, IQGAP1, IRF1, IRF2, IRF2BP1, IRF2BP2, IRF2BPL, IRF3,
IRF6, IRGQ, IRS1, IRS2, IRX2, IRX2-DT, ISCA1, ISCA2, ISCU, ISG15, ISL2, ISLR2, ISM1, ISOC1, IST1, ISY1, ITCH, ITFG1, ITGA2B, ITGA3, ITGA7, ITGAE, ITGAV, ITGB3BP, ITGB4,
ITGB5, ITK, ITM2B, ITPK1, ITPKC, ITPR1, ITPRIP, ITPRIPL1, ITPRIPL2, ITSN1, IVD, IVNS1ABP, IWS1, IZUMO4, JADE1, JADE2, JAG1, JAGN1, JAK1, JAK2, JAKMIP2, JARID2, JKAMP, JMJD1C, JMJD6,
JMJD8, JMY, JOSD1, JPH4, JRK, JRKL, JSRP1, JUN, JUNB, JUND, KANSL1, KANSL2, KANSL3, KARS1, KAT14, KAT5, KAT6A, KAT6B, KAT7, KATNA1, KATNAL1, KATNAL2, KATNB1, KATNBL1, KATNIP,
KAZALD1, KBTBD2, KBTBD3, KBTBD4, KCMF1, KCNB1, KCNC3, KCNG3, KCNH1, KCNH5, KCNH6, KCNH7, KCNJ11, KCNJ6, KCNK1, KCNK5, KCNMB2, KCNMB3, KCNMB4, KCNT2, KCTD10, KCTD11, KCTD13, KCTD15, KCTD16,
KCTD20, KCTD3, KCTD5, KCTD6, KCTD7, KCTD8, KCTD9, KDELR2, KDM1A, KDM1B, KDM2A, KDM2B, KDM3A, KDM3B, KDM4A, KDM4B, KDM4C, KDM4D, KDM5A, KDM5B, KDM5C, KDM5D, KDM6A, KDM6B, KDM7A,
KDM8, KDR, KDSR, KEAP1, KGD4, KHDC1, KHDC4, KHDRBS1, KHDRBS3, KHK, KHNYN, KHSRP, KIAA0319L, KIAA0586, KIAA0753, KIAA1143, KIAA1191, KIAA1328, KIAA1586, KIAA1958, KICS2, KIDINS220, KIF11, KIF13A, KIF15,
KIF16B, KIF18A, KIF18B, KIF1A, KIF1B, KIF20A, KIF20B, KIF21A, KIF22, KIF23, KIF26A, KIF2C, KIF5A, KIF5B, KIF7, KIFBP, KITLG, KIZ, KLC2, KLC4, KLF1, KLF16, KLF3, KLF6, KLF7,
KLHDC1, KLHDC10, KLHDC2, KLHDC4, KLHDC7B, KLHL11, KLHL12, KLHL17, KLHL18, KLHL20, KLHL22, KLHL23, KLHL26, KLHL27, KLHL32, KLHL42, KLHL5, KLHL7, KLHL8, KLLN, KLRG1, KMT2A, KMT2B, KMT2C, KMT2D,
KMT2E, KMT5A, KMT5B, KNL1, KNOP1, KNTC1, KPNA1, KPNA2, KPNA4, KPNA5, KPNA6, KPNB1, KPTN, KRABD2, KRABD5, KRAS, KRCC1, KRIT1, KRR1, KRT10-AS1, KRT18, KRT19, KRT8, KRTAP10-6, KRTCAP2,
KSR1, KTI12, KXD1, KYAT1, KYAT3, L1TD1, L3HYPDH, L3MBTL2, LACTB, LACTB2, LAD1, LAMA5, LAMB2, LAMC1, LAMP1, LAMTOR2, LAMTOR3, LAMTOR5, LAP3, LARGE1, LARGE2, LARP1, LARP1B, LARP4, LARP7,
LARS1, LARS2, LAS1L, LASP1, LATS1, LATS2, LBH, LBHD1, LBX2, LCA5L, LCK, LCMT1, LCMT2, LCOR, LCORL, LDAH, LDB1, LDHB, LDLR, LEMD1, LEMD3, LENG8, LEO1, LEPR, LEPROT,
LEPROTL1, LETM1, LETMD1, LFNG, LGALS3BP, LGMN, LGR4, LHFPL4, LIAS, LIG3, LIG4, LILRA2, LIMA1, LIMK2, LIMS1, LIN28A, LIN28B, LIN52, LIN54, LIN7C, LIN9, LIPI, LITAF, LLGL1, LLGL2,
LLPH, LMAN1, LMAN2, LMAN2L, LMBR1, LMBRD1, LMCD1, LMF1, LMF2, LMNA, LMNB1, LMO2, LMO4, LMTK2, LNP1, LNPEP, LNX2, LOC645967, LOC730098, LONP1, LONP2, LOXHD1, LPCAT3, LPCAT4, LPIN2,
LPIN3, LPP, LPXN, LRATD2, LRBA, LRCH3, LRCH4, LRFN2, LRFN4, LRIF1, LRIG1, LRIG2, LRMDA, LRP10, LRP11, LRP12, LRP3, LRP6, LRPAP1, LRPPRC, LRR1, LRRC1, LRRC23, LRRC24, LRRC28,
LRRC37A3, LRRC40, LRRC41, LRRC42, LRRC46, LRRC47, LRRC49, LRRC56, LRRC57, LRRC58, LRRC59, LRRC61, LRRC75B, LRRC8A, LRRC8B, LRRC8D, LRRN1, LRSAM1, LRTOMT, LRWD1, LSG1, LSM1, LSM10, LSM11, LSM14A,
LSM2, LSM5, LSM6, LSM7, LSM8, LSR, LTA4H, LTAP1, LTBP2, LTBR, LTN1, LTO1, LTV1, LUC7L, LUC7L2, LUC7L3, LUZP1, LY6E, LYL1, LYN, LYPLAL1, LYRM1, LYRM4, LYSMD2, LYSMD3,
LZIC, LZTR1, LZTS2, LZTS3, MACC1, MACIR, MACO1, MACROH2A1, MAD2L1, MAD2L1BP, MAD2L2, MADCAM1, MADD, MAEA, MAF1, MAFB, MAFF, MAGED1, MAGEF1, MAGI3, MAGOH, MAGOHB, MAIP1, MAK, MAK16,
MALT1, MAMDC4, MAML1, MAN1A1, MAN1B1, MAN2A1, MAN2C1, MANBAL, MANEA, MANF, MAP1A, MAP1B, MAP1LC3B, MAP1S, MAP2, MAP2K1, MAP2K2, MAP2K3, MAP2K4, MAP2K5, MAP2K7, MAP3K12, MAP3K3, MAP3K4, MAP3K5,
MAP3K6, MAP3K7, MAP4, MAP4K1, MAP4K4, MAP7, MAP7D1, MAPDA, MAPK1, MAPK10, MAPK14, MAPK1IP1L, MAPK3, MAPK6, MAPK7, MAPK8IP2, MAPK8IP3, MAPKAP1, MAPKAPK3, MAPKAPK5, MAPKBP1, MAPT, MARCHF3, MARCHF4, MARCHF5,
MARCHF6, MARCHF7, MARCKS, MARF1, MARK4, MARS1, MARS2, MARVELD2, MARVELD3, MAST1, MAST4, MASTL, MAT2A, MAT2B, MATCAP2, MATR3, MAU2, MAVS, MAZ, MBD3, MBD4, MBD6, MBLAC1, MBLAC2, MBNL1,
MBOAT2, MBTD1, MBTPS1, MBTPS2, MCAM, MCCC2, MCEE, MCF2L, MCF2L2, MCL1, MCM10, MCM2, MCM3, MCM3AP, MCM4, MCM5, MCM6, MCM7, MCM9, MCMBP, MCOLN2, MCPH1, MCRIP1, MCRIP2, MCRS1,
MCU, MCUB, MDC1, MDH1, MDH1B, MDH2, MDM2, MDM4, MDN1, MDP1, ME1, ME2, MEAF6, MED1, MED12L, MED13, MED14, MED15, MED16, MED17, MED18, MED19, MED20, MED21, MED22,
MED23, MED24, MED26, MED28, MED29, MED4, MED6, MED7, MED8, MED9, MEF2A, MEF2B, MEF2D, MEGF9, MEIS1, MEIS2, MELK, MEMO1, MEPCE, MERTK, MESD, METAP1, METAP2, METRNL, METTL1,
METTL13, METTL14, METTL15, METTL16, METTL18, METTL21A, METTL22, METTL23, METTL25, METTL25B, METTL26, METTL27, METTL2A, METTL2B, METTL3, METTL4, METTL8, METTL9, MEX3A, MEX3B, MEX3C, MFAP1, MFAP3, MFF, MFGE8,
MFN2, MFSD11, MFSD6, MGAT1, MGAT2, MGAT4B, MGAT5, MGME1, MGRN1, MGST1, MIA3, MIB1, MICALL2, MICB, MICOS10, MICOS10-NBL1, MICU1, MICU2, MICU3, MID1IP1, MIDEAS, MIDN, MIEF1, MIF, MIF4GD,
MIMS1, MINDY1, MINDY2, MINPP1, MIOS, MIPEP, MIPOL1, MIR9-1HG, MIS12, MISFA, MITD1, MIX23, MKKS, MKLN1, MKNK2, MKRN1, MKRN2, MKRN3, MKS1, MLH1, MLLT6, MLST8, MLX, MMADHC, MMP11,
MMP16, MMP17, MMP24OS, MMS19, MMS22L, MMUT, MNAT1, MND1, MNT, MOB1A, MOB1B, MOB3B, MOB4, MOCS1, MOCS3, MOGS, MON1B, MON2, MORC2, MORC3, MORF4L1, MORF4L2, MORN1, MORN5, MOSPD1,
MPC2, MPDU1, MPHOSPH10, MPHOSPH9, MPI, MPLKIP, MPND, MPST, MPV17L, MR1, MRFAP1, MRFAP1L1, MRGBP, MRM1, MRM2, MRM3, MRPL1, MRPL10, MRPL11, MRPL12, MRPL13, MRPL15, MRPL16, MRPL18, MRPL19,
MRPL2, MRPL20, MRPL21, MRPL22, MRPL27, MRPL3, MRPL30, MRPL32, MRPL33, MRPL35, MRPL36, MRPL37, MRPL39, MRPL40, MRPL42, MRPL44, MRPL46, MRPL47, MRPL48, MRPL49, MRPL50, MRPL51, MRPL52, MRPL53, MRPL54,
MRPL55, MRPL57, MRPL58, MRPL9, MRPS10, MRPS11, MRPS12, MRPS14, MRPS15, MRPS16, MRPS17, MRPS18A, MRPS18B, MRPS18C, MRPS2, MRPS21, MRPS22, MRPS23, MRPS24, MRPS27, MRPS28, MRPS30, MRPS31, MRPS33, MRPS34,
MRPS35, MRPS5, MRPS6, MRPS7, MRRF, MRS2, MRTFA, MRTFB, MRTO4, MSANTD2, MSANTD3, MSANTD4, MSH3, MSH5, MSL1, MSMO1, MSRB1, MSRB2, MST1R, MSX2, MTA3, MTAP, MTARC2, MTBP, MTCH1,
MTCH2, MTCL1, MTCP1, MTDH, MTERF1, MTERF3, MTERF4, MTF1, MTF2, MTFP1, MTG1, MTG2, MTHFD1, MTHFD1L, MTHFD2, MTHFR, MTHFS, MTHFSD, MTIF2, MTIF3, MTLN, MTMR10, MTMR12, MTMR2, MTMR4,
MTMR7, MTOR, MTPAP, MTR, MTRES1, MTREX, MTRF1L, MTRFR, MTTP, MTUS2, MTX2, MTX3, MUC1, MUS81, MUTYH, MVB12A, MVD, MX1, MXD1, MYADM, MYBBP1A, MYBL1, MYBL2, MYBPC1, MYC,
MYCN, MYD88, MYDGF, MYEF2, MYH10, MYL12A, MYL12B, MYL5, MYL6, MYL6B, MYLIP, MYNN, MYO19, MYO1D, MYO1E, MYO5C, MYO6, MYO9B, MYSM1, MZF1, MZT2A, MZT2B, N4BP2, N4BP3, NAA15,
NAA16, NAA20, NAA25, NAA30, NAA35, NAA50, NAA60, NAA80, NAB2, NABP1, NABP2, NACA, NACC1, NADK2, NAE1, NAF1, NAGA, NAGK, NAGLU, NAGPA, NAMPT, NANOS3, NANP, NANS, NAP1L1
